Panel: Polycystic liver disease
Species: Homo sapiens
Database: PanelApp Australia gene panels (green: diagnostic grade; amber: borderline; red: low evidence)
Description: This panel was developed by GHQ and is a consensus panel used by VCGS.
Parent terms: is a Gastroenterological disorders

Genes on the panel (13):
- LRP5 (LDL receptor related protein 5): green, (monoallelic; Polycystic liver disease 4 with or without kidney cysts (617875)) PMID:25920554
- ALG5 (ALG5 dolichyl-phosphate beta-glucosyltransferase): green, (monoallelic; Polycystic kidney disease 7, MIM# 620056; Multiple small kidney cysts, progressive interstitial fibrosis, and kidney function decline) PMID:35896117
- PKD2 (polycystin 2, transient receptor potential cation channel): green, (monoallelic; Polycystic Kidney Disease 2 with or without polycystic liver disease (613095)) PMID:29321346
- PKHD1 (PKHD1 ciliary IPT domain containing fibrocystin/polyductin): green, (both monoallelic and biallelic (but biallelic mutations cause a more severe disease form); Polycystic kidney disease 4 with or without hepatic disease (263200)) PMID:11135065 PMID:30211211
- ALG9 (ALG9 alpha-1,2-mannosyltransferase): amber, (monoallelic; Polycystic liver and kidney disease) PMID:31395617 PMID:30652979
- SEC16B (SEC16 homolog B, endoplasmic reticulum export factor): amber, (monoallelic; Polycystic liver disease (with or without kidney cysts), MONDO:0000447, SEC16B-related) PMID:28375157 PMID:28862642
- ALG8 (ALG8 alpha-1,3-glucosyltransferase): green, (monoallelic; Polycystic liver disease 3 with or without kidney cysts, MIM#	617874) PMID:28375157 PMID:15235028
- PKD1 (polycystin 1, transient receptor potential channel interacting): green, (monoallelic; Polycystic Kidney Disease 1 with or without polycystic liver disease (173900)) PMID:8554072 PMID:3178424
- SEC61B (SEC61 translocon subunit beta): amber, (monoallelic; Polycystic liver disease with or without renal cysts) PMID:28862642 PMID:30652979
- SEC63 (SEC63 protein translocation regulator): green, (monoallelic; Polycystic Liver Disease 2 with or without kidney cysts (617004)) PMID:15133510
- PRKCSH (PRKCSH beta subunit of glucosidase II): green, (monoallelic; Polycystic Liver Disease 1 with or without kidney cysts (174050)) PMID:11047756 PMID:29038287
- DNAJB11 (DnaJ heat shock protein family (Hsp40) member B11): green, (both monoallelic and biallelic (but biallelic mutations cause a more severe disease form); Polycystic kidney disease 6 with or without polycystic liver disease (618061); Ivermark II syndrome) PMID:29706351 PMID:29777155
- GANAB (glucosidase II alpha subunit): green, (monoallelic; Polycystic kidney disease 3 (600666)) PMID:29243290 PMID:27259053
